Organism: Homo sapiens
Source: miEAA, miRPathDB GO Biological process mature

microRNAs (28):
- hsa-miR-452-5p
- hsa-miR-429
- hsa-miR-186-5p
- hsa-miR-126-3p
- hsa-miR-199a-5p
- hsa-miR-200c-3p
- hsa-miR-184
- hsa-miR-491-5p
- hsa-miR-218-5p
- hsa-miR-29a-3p
- hsa-miR-422a
- hsa-miR-203a-3p
- hsa-miR-29b-3p
- hsa-miR-146a-5p
- hsa-miR-223-3p
- hsa-miR-145-5p
- hsa-miR-451a
- hsa-miR-378a-3p
- hsa-miR-21-5p
- hsa-miR-143-3p
- hsa-miR-181a-5p
- hsa-miR-200b-3p
- hsa-miR-574-3p
- hsa-miR-1-3p
- hsa-miR-125a-5p
- hsa-miR-625-3p
- hsa-miR-125b-5p
- hsa-miR-187-3p

microRNA set: positive regulation of peptidyl-serine phosphorylation
